Organism: Homo sapiens
Source: Enrichr library Rummagene signatures
Set type: gene sets mined from supplementary tables of open-access papers
Resource: https://rummagene.com/

Labelled down (1227):
AADACL4, AADAT, AASDHPPT, ABCA1, ABCA4, ABCA8, ABCB4, ABCC4, ACO1, ACOX2, ACSL3, ACTRT1, ACVR1C, ACVR2A, ADAD1, ADAM28, ADAMTS12, ADAMTS15, ADAMTS20, ADAMTS9, ADAMTSL1, ADARB2, ADCY7, ADGRA3, ADGRB3,
ADGRG1, ADGRG6, ADGRL3, ADGRV1, AFF2, AFF3, AGA, AGBL1, AGBL3, AGBL4, AGMO, AGPAT5, AGTPBP1, AGTR1, AHR, AIG1, AIMP1, AK3, AK4, AK4P3, AK5, AK7, AKAP9, ALCAM, ALDH1A1,
ALX1, AMBN, AMBP, AMER3, AMIGO2, ANKFN1, ANKH, ANKRD33B, ANKRD6, ANKRD7, ANKS1B, ANO4, ANO5, ANTXR2, ANXA3, ANXA5, AOPEP, AP1S3, APBB1IP, APOA1, APOA2, APOA4, APOB, APTX, AQP7,
AQP7B, AQP7P3, ARAP2, ARG1, ARGLU1, ARHGAP10, ARHGAP15, ARHGAP18, ARHGAP22, ARHGAP24, ARHGAP26, ARHGAP42, ARHGAP6, ARHGEF1, ARHGEF26, ARHGEF38, ARID1B, ARMC2, ASAH2, ASAP1, ASAP2, ASB3, ASB7, ASCC3, ASIP,
ASMT, ASTN2, ATL2, ATOH1, ATP13A4, ATP6V0E2, ATP6V1H, ATP9A, ATRNL1, ATRX, ATXN7, AUTS2, BABAM2, BARHL2, BASP1, BBS9, BCAS3, BCHE, BCKDHB, BCL2L1, BCL6, BCL9, BCR, BDH1, BFAR,
BHLHE40, BIN1, BIRC8, BMP2, BMP7, BPNT2, BRINP1, BRINP3, BTBD3, CA10, CA2, CAAP1, CACNA2D3, CACNG1, CADM2, CADPS, CALCOCO2, CALCRL, CAPN11, CAPN9, CAPZB, CARHSP1, CASD1, CBLB, CBLN1,
CBLN2, CBLN4, CBX6, CC2D2A, CCBE1, CCDC150, CCDC154, CCDC169-SOHLH2, CCDC178, CCDC190, CCDC25, CCDC34, CCDC85A, CCL28, CCNE1, CCNG1, CCSER1, CCSER2, CD200, CD274, CDC14B, CDC14C, CDH12, CDH13, CDH18,
CDH2, CDH20, CDH5, CDH6, CDH7, CDH8, CDK1, CDK14, CDK6, CDYL2, CEBPD, CELF4, CEMIP2, CEP135, CEP170, CEP78, CEP85L, CERS6, CFAP20DC, CFAP299, CFAP44, CFAP47, CGNL1, CH25H, CHCHD3,
CHD6, CHL1, CHN2, CHRM2, CHRM5, CHST2, CLCC1, CLDN19, CLEC14A, CLRN3, CLSTN2, CLVS1, CLXN, CMPK1, CNKSR2, CNNM3, CNTN4, CNTNAP2, CNTNAP3, CNTNAP3B, CNTNAP3C, CNTNAP5, COBL, COBLL1, COG1,
COG3, COG5, COL11A1, COL19A1, COL22A1, COL24A1, COL26A1, COL4A4, COLEC12, COP1, COX7B2, CPLANE1, CPQ, CPS1, CPXCR1, CRBN, CREB3L2, CRPPA, CSGALNACT1, CSMD2, CSMD3, CST5, CST7, CSTPP1, CT47A1,
CT47A10, CT47A11, CT47A12, CT47A2, CT47A3, CT47A4, CT47A5, CT47A6, CT47A7, CT47A8, CT47A9, CT47B1, CT47C1, CTDSPL, CTIF, CTNNA2, CTNNA3, CTNND2, CTSC, CTSO, CTTNBP2, CXADR, CXCL17, CYB5A, CYRIA,
DAAM1, DCAF5, DCAF7, DCAF8L1, DCAF8L2, DCC, DCLK3, DCN, DDX43, DDX47, DEFA5, DENND1B, DENND2B, DEPDC1B, DGKB, DGKH, DIPK1A, DIPK2A, DKK2, DKK3, DLG2, DLGAP1, DMD, DNAH14, DNAH5,
DNAH9, DNAJB6, DNMBP, DOCK4, DOCK5, DOK6, DPP10, DPP4, DPP6, DPPA2, DPYD, DRD5, DRGX, DSG1, DSP, DTNA, DTWD2, DUSP6, DYNC1I1, E2F7, ECE1, ECHDC1, ECPAS, ECT2L, EDARADD,
EDIL3, EDN1, EDN3, EFR3A, EGFL7, EGFLAM, EGFR, EHF, EIF1B, EIF2AK4, EIF4E3, ELAC1, ELAPOR1, ELAPOR2, ELAVL2, ELAVL4, ELL2, EMID1, ENAH, ENOX1, ENPP2, EPB41L2, EPHA3, EPHA4, EPHA6,
EPHB4, EPM2A, EPM2AIP1, ERBB4, ERC2, ERRFI1, ETV1, ETV3, ETV6, EVA1A, EVA1C, EVX2, EXPH5, EYA1, EYA2, EZR, F2, FADS1, FAM107B, FAM110B, FAM114A1, FAM120B, FAM124B, FAM135B, FAM174B,
FAM180A, FAM3B, FAM50B, FANK1, FARP1, FAT3, FAT4, FAXC, FAXDC2, FBXL7, FBXO33, FBXO4, FCER1A, FCRLA, FERD3L, FETUB, FGA, FGD6, FGF12, FGG, FHIT, FHOD3, FILIP1, FLRT2, FMN2,
FMO4, FN1, FNDC3B, FNIP2, FOCAD, FOXD2, FOXI2, FOXN3, FOXP1, FOXP2, FOXQ1, FREM2, FRRS1, FRY, FRYL, FSCB, FSHR, FSIP2, FSTL5, FTMT, FURIN, FUT9, FZD1, GABRB1, GABRG2,
GADL1, GALC, GALNT13, GALNT15, GALNTL5, GALNTL6, GALR1, GAPDHS, GAREM1, GAS1, GASK1B, GBE1, GBP1, GBP2, GBP3, GC, GFM1, GHRL, GIN1, GIPR, GJA1, GK5, GLB1, GLI2, GLI3,
GLRX3, GLUD1, GLUD2, GLYAT, GLYATL3, GNA13, GNG2, GOLGA4, GOLM1, GOT1, GPAM, GPBP1, GPC6, GPD2, GPR141, GPR26, GPR39, GPR75-ASB3, GRAMD1C, GREB1L, GRIA1, GRIK1, GRIK2, GRM1, GRM3,
GRM8, GRSF1, GSTA1, GSTA2, GSTA3, GSTA5, GSTK1, GTF2A1, GTF2E1, GULP1, GYPA, GYPB, GYPC, GYPE, H1-1, H2AP, HACE1, HACL1, HAO1, HDAC9, HDGFL1, HEATR5B, HECW2, HINT1, HLCS,
HMGA2, HMGCS2, HNF4A, HOXA1, HOXB1, HPX, HRH2, HS3ST4, HS6ST1, HSD17B4, HSPB8, HTR1F, HTR2A, HUNK, HYCC1, IFT57, IFT74, IGF1R, IGF2BP2, IGSF11, IGSF9, IL21, IL36R, IMMP2L, IMPG1,
INO80C, INO80D, INSC, INSIG1, INTS10, INTU, IPMK, IPO11, IQCJ-SCHIP1, IQSEC2, IRAK1BP1, ISL1, ITGB5, ITGB8, ITIH6, ITM2A, ITPA, ITPR1, ITPRID1, IZUMO3, JAK1, JAKMIP2, KALRN, KANK1, KAT6B,
KBTBD2, KCNA4, KCNB2, KCND2, KCNH7, KCNH8, KCNIP4, KCNJ16, KCNJ3, KCNMA1, KCNN2, KCNV1, KCTD12, KCTD16, KDM4C, KDM5D, KDM6A, KHDRBS3, KIAA1217, KIAA1328, KIF13A, KIF16B, KIF26B, KIF2B, KIF4A,
KIF4B, KIF5B, KIRREL3, KIZ, KLF4, KLHL29, KSR2, KYNU, LAMA2, LAMB1, LARGE1, LBH, LCORL, LDHB, LDLRAD3, LDLRAD4, LGALS9, LGALS9B, LGALS9C, LGI2, LGR4, LGSN, LHFPL3, LHX9, LIMCH1,
LINGO2, LIPG, LIPH, LMO1, LMO7, LMX1A, LPAR1, LPAR4, LPP, LRBA, LRCH3, LRFN5, LRIG3, LRMDA, LRP1B, LRPPRC, LRRC4C, LRRC61, LRRC69, LRRC72, LRRC8D, LRRTM4, LSAMP, LTBP1, LURAP1L,
LUZP2, LYPD6B, LYPLAL1, LYRM9, LYZ, MACIR, MACROD2, MAGI1, MAGI2, MAK, MAL2, MALRD1, MAMDC2, MAML3, MAN2A1, MANBA, MANEA, MAP3K4, MAP3K7CL, MAP4K3, MARCHF1, MB21D2, MBD2, MBOAT1, MBOAT2,
MBTPS1, MCC, MDGA2, MDH1, ME3, MED13L, MEF2C, MEI4, MEIS2, MEOX2, METTL18, METTL4, MEX3C, MGAT4C, MGMT, MGST1, MIPOL1, MIS18A, MIS18BP1, MIX23, MKLN1, MMD, MMP16, MMP24, MMP8,
MMUT, MPHOSPH6, MPZL1, MRPL1, MRPS28, MRPS30, MTAP, MTFR2, MTHFD2L, MTNR1B, MTSS1, MYH10, MYO3B, MYO5C, MYSM1, NAALADL2, NAGPA, NALF1, NBAS, NCAPG2, NCOA7, NCOR1, NDFIP1, NDST3, NEDD4L,
NEDD9, NEK10, NEK11, NELL1, NETO1, NETO2, NEURL1, NEURL1B, NFIA, NFIB, NID2, NIPAL2, NKAIN2, NKAIN3, NKX2-8, NLGN1, NLGN4X, NLGN4Y, NMBR, NMUR2, NOL4, NPY4R, NPY4R2, NR1I2, NR3C2,
NR4A2, NRBF2, NRG1, NRG3, NRIP1, NRXN1, NRXN3, NSG2, NSMAF, NSUN3, NT5C1B, NT5C1B-RDH14, NTRK2, NUBPL, NUDCD1, NUDT18, NUP35, NUP42, NXPH1, NXT1, NYAP2, OCLN, OLFM2, OPN3, OR1M1,
OR4F16, OR4F21, OR4F29, OR4F3, OR6C3, OR8I2, OR9Q1, OSR1, OSTC, OTC, OTOL1, OXR1, P2RY1, PABPC4L, PAK2, PALD1, PAPSS2, PAX5, PAX6, PBDC1, PBX1, PCDH10, PCDH11X, PCDH11Y, PCDH15,
PCDH18, PCDH20, PCDH7, PCLO, PCMTD1, PCSK2, PCTP, PDCD6IP, PDE10A, PDE1C, PDE4B, PDE4D, PDE4DIP, PDE5A, PDE7A, PDE7B, PDGFC, PDGFRA, PDHA2, PDK3, PDZRN3, PGRMC2, PGS1, PHACTR1, PHF14,
PHLDB2, PHLPP1, PIEZO2, PIGN, PIK3C2G, PIK3CG, PISD, PITX2, PKD1L1, PKD1L3, PKDCC, PKIA, PLCB1, PLCH1, PLCZ1, PLD5, PLEKHA7, PLG, PLOD2, PLPP3, PLPPR1, PLPPR5, PLXNC1, PMCH, PMCHL1,
PMCHL2, PNPT1, POFUT3, POGK, POLR1F, POM121L12, POP4, POU2AF1, POU2AF3, POU3F2, POU3F4, PPHLN1, PPM1A, PPP1R1C, PPP1R3A, PPP2R2B, PPP3CA, PPP6R2, PRCP, PRDM2, PRDM5, PRDM7, PRDM8, PRDM9, PRELID2,
PRICKLE2, PRIM2, PRKAG2, PRKG2, PRKN, PRLR, PROM2, PRR16, PRSS12, PSAT1, PSD3, PSMA1, PSME3IP1, PSPH, PTAR1, PTBP2, PTCD1, PTH2R, PTK2B, PTN, PTPN13, PTPN21, PTPRD, PTPRK, PTPRT,
PWWP3B, QDPR, QKI, QSOX1, RAD51B, RAI14, RAPGEF2, RARA, RARB, RASA1, RASA2, RASEF, RASGEF1B, RASSF6, RB1CC1, RBFOX1, RBM46, RBM47, RBMS3, RBPJ, RCAN1, RCL1, RCN1, RESF1, RETNLB,
RETREG1, RFPL4B, RFX6, RGMB, RGS7, RIPPLY3, RIT2, RNF122, RNF128, RNF144B, RNF152, RNF43, RNLS, ROBO2, RPAP3, RPL10L, RPLP1, RPS29, RREB1, RSPO3, RTL8A, RTL8B, RTL8C, RTTN, RUFY3,
RUMY1, RUMY2, RUMY3, RUMY4, RUNDC3B, RUNX1T1, SACK1B, SAFB2, SASH1, SATB1, SATB2, SCFD2, SCN3A, SCN7A, SDHAF3, SEL1L, SEMA3A, SEMA3D, SEMA4D, SEMA6A, SEPHS2, SEPTIN14, SERPINA1, SESN1, SETBP1,
SETD4, SFI1, SFMBT2, SGCZ, SGIP1, SH2D4B, SH3BGRL2, SH3BP5, SH3D19, SH3GL2, SH3GLB1, SH3RF1, SH3YL1, SHISAL2B, SHLD1, SHROOM2, SIK2, SKA1, SLC10A4, SLC13A2, SLC14A2, SLC16A7, SLC17A6, SLC1A1, SLC22A1,
SLC22A16, SLC24A2, SLC24A4, SLC25A12, SLC25A13, SLC25A21, SLC26A7, SLC27A6, SLC39A10, SLC39A11, SLC45A4, SLC4A4, SLC5A8, SLC66A2, SLC6A2, SLC7A14, SLC8A1, SLC9A2, SLCO1A2, SLCO1B1, SLCO1B3, SLCO1B7, SLCO3A1, SLCO5A1, SLITRK1,
SLITRK6, SMARCA1, SMARCA2, SMC1A, SMIM3, SMLR1, SMPD4, SNCA, SND1, SNED1, SNTB1, SNTG2, SNX13, SNX16, SNX19, SNX25, SNX29, SNX29P2, SNX31, SNX9, SOD2, SOHLH2, SORBS1, SORCS3, SORD,
SOWAHC, SOX11, SOX14, SOX17, SOX5, SP100, SPAG16, SPAG17, SPART, SPATA6L, SPATS2L, SPHKAP, SPIC, SPOCK1, SPOCK2, SPON1, SPOPL, SPTLC3, SRARP, SSBP2, SSBP3, ST18, ST3GAL1, ST6GAL2, ST6GALNAC3,
ST7, ST8SIA4, STAG1, STAMBPL1, STARD6, STIMATE, STK31, STN1, STX12, STXBP4, STXBP6, SUCLG1, SUGCT, SULT1B1, SULT1E1, SUPT6H, SYF2, SYNDIG1, TACR3, TAF3, TAFA2, TANC1, TAPT1, TBC1D19, TBC1D22A,
TBC1D32, TBC1D9, TBL1X, TBL1Y, TBXT, TCF7L1, TDRD3, TECRL, TENM2, TENM4, TERB2, TERF2IP, TEX11, TF, TFAP2B, TFAP2C, TFCP2L1, TFPI, TGFB2, TGFBR3, TGIF2LX, TGIF2LY, THADA, THSD7A, THSD7B,
TIAM1, TIMM23, TIMM23B, TK2, TLCD4, TLE1, TLE3, TLE4, TMC5, TMED9, TMEM107, TMEM131L, TMEM132B, TMEM132C, TMEM132D, TMEM161B, TMEM18, TMEM215, TMEM245, TMEM26, TMEM51, TMEM63C, TMIGD3, TMPRSS13, TMTC2,
TNC, TNFRSF8, TNFSF18, TNKS, TNS3, TOM1L1, TOMM7, TOX, TPD52L3, TPK1, TRAM1L1, TRANK1, TRAPPC9, TRHDE, TRIM25, TRIM71, TRIOBP, TRPM6, TRPS1, TSHZ1, TSHZ2, TSN, TSPAN8, TTC28, TTC6,
TTC7B, TTC8, TUSC1, TUSC3, UBA6, UBASH3B, UBE2W, UBL7, UGT2A1, UGT3A1, UGT3A2, ULK4, UMODL1, UNC5D, UNC80, UPK3A, UPP2, UPRT, USH2A, USP25, USP32, USP6, UST, VAPA, VAV3,
VEGFC, VEZT, VGLL1, VGLL3, VIM, VIPR2, VPS13C, VPS13D, VPS35L, VPS37A, VRK1, VRK2, WASHC3, WDFY1, WDR70, WDR72, WDSUB1, WHRN, WRN, WWC1, WWOX, XBP1, XIAP, XIRP2, XPO7,
XYLB, YAE1, YTHDC1, ZC3H12C, ZC3H15, ZC4H2, ZCRB1, ZFPM2, ZKSCAN1, ZNF236, ZNF326, ZNF407, ZNF423, ZNF493, ZNF516, ZNF600, ZNF711, ZNF804A, ZNF880, ZNHIT6, ZNRF2, ZPBP, ZPLD1, ZRANB3, ZWINT,
ZXDA, ZXDB

Set: PMC6636862-NIHMS1534202-supplement-6.xlsx-FG Down-Symbol
Study: PMC6636862
